microRNA set: cytokine activity (GO:0005125)
Species: Mus musculus
Database: miEAA, GO Annotations indirect mature

microRNAs (153):
mmu-miR-3966, mmu-miR-504-5p, mmu-miR-466i-3p, mmu-miR-3089-5p, mmu-miR-466d-5p, mmu-miR-669m-3p, mmu-miR-466d-3p, mmu-miR-669k-3p, mmu-miR-298-5p, mmu-miR-369-3p, mmu-miR-546, mmu-miR-15a-5p, mmu-miR-467f, mmu-miR-3085-3p, mmu-miR-1199-5p, mmu-miR-344e-3p, mmu-miR-93-5p, mmu-miR-687, mmu-miR-2136, mmu-miR-24-3p, mmu-miR-698-3p, mmu-miR-19b-3p, mmu-miR-30a-5p, mmu-miR-23a-3p, mmu-miR-20a-5p,
mmu-miR-290a-5p, mmu-miR-31-5p, mmu-miR-7b-5p, mmu-miR-669j, mmu-miR-142a-3p, mmu-miR-1264-3p, mmu-miR-1264-5p, mmu-miR-200a-3p, mmu-miR-30b-5p, mmu-miR-370-3p, mmu-miR-17-3p, mmu-miR-190a-5p, mmu-miR-297b-3p, mmu-miR-20b-5p, mmu-miR-133a-3p, mmu-miR-495-3p, mmu-miR-466a-3p, mmu-miR-181d-5p, mmu-miR-216a-5p, mmu-miR-27a-3p, mmu-miR-3095-5p, mmu-miR-30d-5p, mmu-miR-105, mmu-miR-212-3p, mmu-miR-98-5p,
mmu-miR-17-5p, mmu-miR-335-3p, mmu-miR-181a-5p, mmu-miR-146a-5p, mmu-miR-23b-3p, mmu-miR-133b-3p, mmu-miR-466n-3p, mmu-miR-129-2-3p, mmu-miR-30c-5p, mmu-miR-26a-5p, mmu-miR-381-3p, mmu-miR-804, mmu-miR-122-5p, mmu-let-7i-5p, mmu-let-7e-5p, mmu-miR-448-3p, mmu-miR-181b-5p, mmu-miR-467g, mmu-miR-216b-5p, mmu-miR-9-5p, mmu-miR-499-5p, mmu-miR-466e-3p, mmu-miR-199a-5p, mmu-miR-541-5p, mmu-miR-181c-5p,
mmu-miR-487b-3p, mmu-miR-296-3p, mmu-miR-1941-3p, mmu-miR-1897-5p, mmu-miR-694, mmu-miR-3108-5p, mmu-miR-223-3p, mmu-miR-3072-3p, mmu-miR-758-3p, mmu-miR-3087-3p, mmu-miR-384-5p, mmu-miR-351-5p, mmu-miR-34b-5p, mmu-miR-154-5p, mmu-miR-1896, mmu-miR-669h-3p, mmu-miR-410-3p, mmu-miR-150-5p, mmu-miR-5135, mmu-miR-329-3p, mmu-miR-208a-5p, mmu-miR-669i, mmu-miR-148a-3p, mmu-miR-19a-3p, mmu-miR-665-3p,
mmu-miR-5125, mmu-miR-194-5p, mmu-miR-511-3p, mmu-miR-377-3p, mmu-miR-362-5p, mmu-miR-3470b, mmu-miR-1192, mmu-miR-124-3p, mmu-miR-5101, mmu-miR-344d-3p, mmu-miR-29b-2-5p, mmu-miR-210-3p, mmu-miR-466l-3p, mmu-miR-340-5p, mmu-miR-3064-5p, mmu-miR-1195, mmu-miR-126a-3p, mmu-miR-466f-3p, mmu-miR-130b-3p, mmu-miR-410-5p, mmu-miR-33-5p, mmu-miR-466k, mmu-miR-29b-3p, mmu-miR-129-1-3p, mmu-miR-1839-5p,
mmu-miR-378b, mmu-miR-466l-5p, mmu-miR-503-5p, mmu-miR-539-3p, mmu-miR-140-5p, mmu-miR-350-3p, mmu-miR-324-3p, mmu-miR-675-3p, mmu-miR-501-5p, mmu-miR-16-5p, mmu-miR-543-3p, mmu-miR-3965, mmu-miR-125a-5p, mmu-miR-125b-5p, mmu-miR-301b-3p, mmu-miR-292a-5p, mmu-miR-106b-5p, mmu-miR-106a-5p, mmu-miR-3065-5p, mmu-miR-142a-5p, mmu-miR-30e-5p, mmu-miR-466i-5p, mmu-miR-141-3p, mmu-miR-129-5p, mmu-miR-362-3p,
mmu-miR-145a-5p, mmu-miR-3110-5p, mmu-miR-374b-5p
